# Xerostomia

Organism: Rattus norvegicus
Source: Rat Genome Database disease ontology annotations
Evidence codes: ISO sequence orthology

Decreased salivary flow.

Genes annotated directly (3):
- Afg3l2 (AFG3 like matrix AAA peptidase subunit 2): ISO from ClinVar PMID:20725928
- Il4 (interleukin 4): ISO PMID:16413168
- Slc12a2 (solute carrier family 12 member 2): ISO from ClinVar PMID:25741868

Further genes annotated to more specific terms (72):
Aire Apoe Bdnf Bst2 C3 Ca1 Ca2 Cast Ccr5 Ccr7 Cd40lg Cldn10 Crp Ctla4 Cyp19a1 Cyp1a1 Dgkq E2f1 Fas Fcgr2a Gdnf Gtf2i Hmox1 Hnrnph1 Icam1
Id3 Ifng Il10 Il12a Il13 Il17a Il18 Il1rn Il2 Il23r Il2ra Il6 Irak1bp1 Itsn2 Lta Map3k14 Mmp3 Mmp9 Muc16 Muc19 Muc5ac Ncf1 Nefl Nfkbia Phip
Pon1 Prdm1 Ptpn22 Pttg1 Reg1a Rorc RT1-Ba RT1-Bb RT1-Db1 Satb1 Selp St14 Stat4 Tgfb1 Thbs1 Tnf Tnfaip3 Tnfsf13b Tnip1 Traf3ip2 Vim Vip

Identifier: DOID:9006511
Synonyms: Asialia; Hyposalivation; Mouth Dryness; Xerostomias
Parent terms: is a salivary gland disease
Child terms with annotated genes: HELIX syndrome (1); Sjogren's syndrome (72)
